Organism: Homo sapiens
Source: ChEA3, ARCHS4 co-expression library
Content: the 300 genes whose expression follows the factor's most closely across public RNA-seq samples

Co-expressed genes (300):
PRKCH RPL35AP22 EHBP1L1 PACS1 TLN1 TGFB1 MEF2D WIPF1 KLF13 PRKACA FMNL1 FBRS WDTC1 CRTC2 CIC BCL9L KMT2D ZYX SEMA4D MSN RBM38 CBL RASA3 KDM2A ZNF865
STK40 PXN LRP10 SF1 PPP1R9B MINK1 ELF4 RIN3 GRK2 WNK1 STAT4 UNC93B6 ARAP1 SRCAP PPP1R18 SSH2 NDUFS5 GNAI2 CTDNEP1 SUN2 PRR12 ZNF384 PSMA4 MLLT6 ARHGAP30
STAT5B STAT6 HNRNPUL1 AKNA PBX2 GMIP TMEM14EP CTDSP2 ARHGEF1 ARRB2 STK10 NME1 TOMM5 TFE3 MYH9 CAMTA2 R3HDM4 MBNL1 NCOR2 MBD6 SRRM2 ABTB1 SKI TGOLN2 SMAP2
NBEAL2 DNASE1L1 SEC14L1 ZBTB7B ARHGAP45 PTPN18 MYADM ROMO1 SNRPD2 EVI2B SMCR8 NATD1 MYO9B WBP2 KLF2 MAP3K3 SNRPG PPP6R1 PLCB2 ZFAND3 TECPR2 SNRPD1 ADGRE5 ZSWIM8 RAPGEF1
CPSF7 TMEM258 SBNO2 COXFA4 COX7A2 LSM3 SETD1B WAS CREBBP SLC44A2 HINT1 RAN MOB3A HSPE1 RNF44 TXNDC17 SIPA1 CSK TRMT112 SSBP1 NCOA4 ADCY7 ABHD17A PSMA2 MYO1F
PRKCD XPO6 RXRA FOSL2 TXNIP GPSM3 TBC1D2B COX6A1 LENG8 ADD1 MAN2A2 TYK2 FURIN CCDC88B CKS1B FAM78A MRPL51 RARA ATP5PO DNM2 PSMB1 ATN1 SP1 TIMM13 YPEL3
RASGRP2 MYO18A CCND3 CCDC69 DENND4B WDR26 ZDHHC18 ZBTB4 UQCRQ ANXA11 BAZ2A MARK2 MCL1 MRPS21 CALCOCO1 IL17RA MED25 TIMM8B PATL1 POLR2F PDCD5 NIBAN1 SYNE3 NDUFA13 VASP
IQSEC1 STIM1 MARF1 RPL15 EEF1E1 LASP1 UBL5 COX7B PICALM DYSF SIAH2 ANAPC11 MAX AKAP13 BTN3A1 PNPLA6 UNC13D ATG16L2 LRCH4 GRK6 PTPRJ HLA-E SF3A1 SLC6A6 PER1
PFDN4 FGD3 SH3BP5L NFAM1 UQCR10 DENND3 SLIRP ABCA7 CYTH1 COA3 KMT2B GCSH LDLRAP1 MAP3K11 PSMB5 GRAP2 SZRD1 ISY1-RAB43 ELOB MRPL21 FERMT3 CNPY2 SNRPF DOK3 RASAL3
NDUFAB1 TLE5 FLII IKZF1 EFHD2 ARHGEF2 PBXIP1 PRDX4 ANKRD52 MFN2 MIX23 MLXIP FLI1 PSMA7 RNF10 ARHGAP27 YBX3 POM121 ITGB2 HDAC7 ATP5MF MRPL13 HMGN3 HDAC5 INTS4
TBCA SLC12A6 DPY30 ATP2B4 ARHGAP4 EP300 SH3BP1 LYN PARK7 CD37 PHPT1 MED12 PKN1 TNFRSF1A LCP2 TAGLN2 IGF2R CHD3 ATP5ME PRDX1 JADE2 MKNK2 SEC16A ATXN2L SNRPD3
PTAFR SNRPE NFIX ATP5MK PADI4 GMPR SRP14 NDUFB6 MED13L EML3 PSMB7 SNRPC ZER1 PIK3CD DENND1C ZNF592 SYMPK PRRC2A MAP7D1 LSM5 SHKBP1 TNRC18 ATP5MC1 SPI1 COX5A

Transcription factor: FOXJ2 (forkhead box J2)
